Organism: Saccharomyces cerevisiae S288C
Source: Alliance of Genome Resources disease annotations
Evidence codes: IEA electronic annotation

Associated genes (3):
- MGM1 (dynamin-related GTPase MGM1): marker via orthology, IEA based on Opa1 (Rno)
- SOD1 (superoxide dismutase SOD1): marker via orthology, IEA based on Sod1 (Rno)
- TPI1 (triose-phosphate isomerase TPI1): marker via orthology, IEA based on Tpi1 (Rno)

Further genes annotated to more specific terms (34):
- FKH1 (forkhead family transcription factor FKH1)
- ALY2 (Aly2p)
- TRX2 (thioredoxin TRX2)
- KIN28 (TFIIH complex serine/threonine-protein kinase subunit KIN28)
- RIM8 (Rim8p)
- MET13 (methylenetetrahydrofolate reductase (NAD(P)H) MET13)
- EFT2 (elongation factor 2)
- ROG3 (Rog3p)
- BOR1 (Bor1p)
- MET12 (methylenetetrahydrofolate reductase (NAD(P)H) MET12)
- OGG1 (8-oxoguanine glycosylase OGG1)
- LDB19 (Ldb19p)
- SKO1 (Sko1p)
- NMA2 (nicotinamide-nucleotide adenylyltransferase NMA2)
- ATG8 (ubiquitin-like protein ATG8)
- GTT2 (glutathione transferase GTT2)
- GLN1 (glutamate--ammonia ligase)
- EFT1 (elongation factor 2)
- CSR2 (Csr2p)
- APC2 (anaphase promoting complex subunit 2)
- CTT1 (catalase T)
- TRX3 (Trx3p)
- BPH1 (Bph1p)
- ECM21 (Ecm21p)
- VPS30 (beclin 1)
- NMA1 (nicotinamide-nucleotide adenylyltransferase NMA1)
- CTA1 (catalase A)
- ROD1 (Rod1p)
- ALY1 (Aly1p)
- UTP21 (rRNA-processing protein UTP21)
- HSP60 (chaperone ATPase HSP60)
- TRX1 (thioredoxin TRX1)
- SOD2 (superoxide dismutase SOD2)
- RPD3 (histone deacetylase RPD3)

Disease: ocular hypertension
An eye disease that is characterized by elevated intraocular pressure in the absence of optic nerve damage or visual field loss.
Identifier: DOID:9282
Synonyms: ocular hypertensions; Suspect Glaucoma; suspect glaucomas
Parent terms: is a eye disease
Child terms with annotated genes: glaucoma (36)
